Organism: Dictyostelium discoideum
Source: Gene Ontology annotations
Aspect: cellular component
Evidence codes: IBA biological aspect of ancestor

Genes annotated directly (1):
- DDB_G0290947 (hypothetical protein): part of, IBA

GO term: aryl hydrocarbon receptor complex
A protein complex that acts as an aryl hydrocarbon (Ah) receptor. Cytosolic and nuclear Ah receptor complexes have different subunit composition, but both contain the ligand-binding subunit AhR.
Identifier: GO:0034751
Synonyms: AhR complex; AHRC
Parent terms: is a signaling receptor complex; is a intracellular protein-containing complex
